# PMC7346338-12885 2020 7061 MOESM1 ESM.docx-1-NEK11 NEK11

Organism: Homo sapiens
Source: Enrichr library Rummagene kinases
Set type: gene sets mined from supplementary tables of open-access papers
Resource: https://rummagene.com/

Genes (39):
NF1 NF2 NFE2L2 NFKBIA NKX2-1 NOTCH1 NOTCH2 NOTCH3 NPM1 NRAS NRG1 NRG3 NSD1 NTRK1 NTRK2 NTRK3 NUP93 PAK3 PALB2 PAX5 PBRM1 PDCD1LG2 PDGFRA PDGFRB PDK1
PIK3C2B PIK3CA PIK3CB PIK3CD PIK3CG PIK3R1 PIK3R2 PKD2 PLA2G1B PLCG2 PMS2 POLD1 POLE PRKN

Study: PMC7346338
